Relations of Homo sapiens ADAM2 in curated interaction databases, through Pathway Commons

ADAM2 interacts with ADAMTS2 (IntAct/BioGRID) [PMID 28514442, 33961781]; ASPHD2 (IntAct/BioGRID) [PMID 28514442, 33961781]; C6orf120 (IntAct/BioGRID) [PMID 28514442, 33961781]; CD9 (HPRD) [PMID 10518536]; CDH1 (BIND) [PMID 12707304]; CLGN (BioGRID/HPRD) [PMID 11784061]; HLA-A (IntAct) [PMID 28514442]; ITGA4 (HPRD) [PMID 9889149]; ITGA9 (HPRD) [PMID 11882657]; ITGB1 (HPRD) [PMID 9889149, 11882657]; LCLAT1 (IntAct/BioGRID) [PMID 28514442]; LRRC3 (IntAct/BioGRID) [PMID 28514442, 33961781]; TTN (IntAct/BioGRID) [PMID 28514442].